# peripheral T-cell lymphoma

Organism: Caenorhabditis elegans
Source: Alliance of Genome Resources disease annotations
Evidence codes: IEA electronic annotation

A mature T-cell and NK-cell lymphoma includes a group of T-cell lymphomas that develop away from the thymus.

Associated genes (1):
- rle-1 (Regulation of longevity by E3 ubiquitin-protein ligase): implicated via orthology, IEA based on Rc3h1 (Mmu)

Further genes annotated to more specific terms (4):
- sta-1 (Signal transducer and activator of transcription 1)
- sod-2 (Superoxide dismutase)
- sod-3 (Superoxide dismutase)
- hif-1 (Hypoxia-inducible factor 1;PAS domain-containing protein)

Identifier: DOID:0050749
Synonyms: peripheral T-cell lymphomas
Parent terms: is a mature T-cell and NK-cell lymphoma; is a T-cell non-Hodgkin lymphoma
Child terms with annotated genes: primary cutaneous T-cell non-Hodgkin lymphoma (4)
